# autosomal dominant distal hereditary motor neuronopathy 11

Organism: Drosophila melanogaster
Source: Alliance of Genome Resources disease annotations
Evidence codes: IEA electronic annotation

An autosomal dominant distal hereditary motor neuronopathy that is characterized by juvenile or young-adult onset of distal limb muscle weakness and atrophy mainly affecting the lower limbs, resulting in gait instability and walking difficulties and that has material basis in heterozygous mutation in the SPTAN1 gene on chromosome 9q34.

Associated genes (1):
- alpha-Spec (alpha Spectrin): implicated via orthology, IEA based on SPTAN1 (Hsa)

Identifier: DOID:0081400
Synonyms: DHMN11; distal hereditary motor neuronopathy 11; distal hereditary motor neuropathy type 11; HMND11
Parent terms: is a autosomal dominant distal hereditary motor neuronopathy
